Factor: PITX3 (paired like homeodomain 3) (part 2 of 2)
Species: Homo sapiens
Database: GTRD 20.06
Method: at least one ChIP-seq meta-cluster of the factor in the promoter, -1000 to +100 bp from the transcription start site

Bound genes, continued:
ITIH4, ITPR1, ITSN1, IVD, JADE1, JMJD1C, JPT1, JPX, JSRP1, JUP, KANSL3, KAT5, KAT6B, KATNAL2, KBTBD11-OT1, KBTBD4, KBTBD6, KBTBD6-DT, KCNB1, KCNF1, KCNG4, KCNH2, KCNK7, KCNQ1, KCNT2,
KCTD10, KCTD14, KCTD2, KCTD3, KCTD9, KDM1A, KDM3A, KDM4B, KDM5C, KDSR, KHDC4, KHSRP, KIAA0319, KIAA0513, KIAA0930, KIAA1191, KIAA1755, KIF11, KIF13B, KIF1B, KIF21A, KIF23, KIF23-AS1, KIF27, KIF2A,
KIF2C, KIFAP3, KIFC1, KLC2, KLF13, KLHDC10, KLHDC3, KLHDC8B, KLHL12, KLHL27, KLHL7, KNL1, KNTC1, KPNA3, KRABD2, KRABD3, KRAS, KRCC1, KRIT1, KRR1, KRT42P, KSR1, KXD1, L3MBTL4, LAMA4,
LAMP1, LAMTOR2, LAMTOR4, LAMTOR5, LAMTOR5-AS1, LARP1B, LARS1, LAS1L, LBH, LCDR, LDHB, LEKR1, LEMD2, LETM2, LETMD1, LGALS1, LGALS3BP, LGI1, LIG4, LIMA1, LIMCH1, LIMS1, LIN37, LIN54, LINC00240,
LINC00327, LINC00473, LINC00486, LINC00652, LINC01074, LINC01089, LINC01102, LINC01104, LINC01109, LINC01116, LINC01192, LINC01264, LINC01322, LINC01495, LINC01518, LINC01535, LINC01549, LINC01569, LINC01586, LINC01638, LINC01654, LINC01753, LINC01755, LINC01775, LINC01837,
LINC01950, LINC01970, LINC02002, LINC02028, LINC02168, LINC02292, LINC02366, LINC02453, LINC02458, LINC02532, LINC02541, LINC02614, LINC02623, LINC02790, LINC02831, LINC02965, LINC02985, LINC03011, LITAF, LIX1, LMBRD2, LMF1, LMNTD1, LMO1, LMO3,
LOC100506235, LOC100507250, LOC100652758, LOC101927572, LOC101927661, LOC101927822, LOC101928401, LOC101929457, LOC101929460, LOC101929609, LOC101929698, LOC102546299, LOC102724877, LOC105370185, LOC105371597, LOC105371773, LOC105372441, LOC105375341, LOC105376429, LOC105376588, LOC105378482, LOC105379327, LOC105379340, LOC107986448, LOC124900535,
LOC124903037, LOC124904695, LOC124906209, LONP1, LONP2, LRCH4, LRP10, LRP2BP, LRP6, LRRC17, LRRC28, LRRC37A5P, LRRC3B, LRRC40, LRRC74B, LRRIQ1, LRRTM4, LSG1, LSM14A, LSM5, LSM8, LTB4R2, LTBP1, LTBP2, LTBP3,
LTN1, LUC7L3, LUCAT1, LUM, LURAP1L-AS1, LY6S-AS1, LYPD6, LYPD6B, LZTFL1, LZTR1, MAD1L1, MAD2L1BP, MADD, MAFK, MAGED1, MAGI1, MAGOH, MAGOH-DT, MAIP1, MAJIN, MAK16, MALSU1, MAMDC2, MAML1, MAML3,
MAN1A2, MAN2B2, MANF, MAP2, MAP2K2, MAP2K7, MAP3K11, MAP3K14, MAP3K3, MAP3K7, MAP4K2, MAP7D1, MAPK11, MAPK6-DT, MAPK8, MAPK8IP3, MAPKAPK3, MAPKAPK5, MAPKAPK5-AS1, MAPKBP1, MAPRE3, MARCHF11, MARCHF3, MARCHF8, MARK3,
MARS1, MAST1, MAST4, MAT2B, MATN2, MATR3, MAZ, MB, MBD1, MBD3, MBD6, MBLAC1, MBNL1, MBTD1, MC1R, MC3R, MC4R, MCC, MCFD2, MCM5, MCM6, MCM7, MCM9, MCMBP, MCOLN1,
MDC1, MDP1, MEA1, MEAF6, MECP2, MED12L, MED13, MED13L, MED16, MED18, MED22, MED23, MED25, MEIS1, MEMO1, MESP2, Metazoa_SRP, METTL13, METTL15, METTL21A, METTL25, METTL2A, METTL2B, METTL5, MFAP2,
MFAP3, MFN1, MFSD11, MFSD6, MGRN1, MIA3, MICOS13, MICU3, MIEF1, MIF4GD, MIF4GD-DT, MIIP, MINDY1, MIR1207, MIR181A2HG, MIR194-2HG, MIR199B, MIR3143, MIR3154, MIR3665, MIR3913-1, MIR4289, MIR4453HG, MIR4466, MIR4512,
MIR4715, MIR4727, MIR4757, MIR4999, MIR5091, MIR548AL, MIR548F3, MIR5695, MIR638, MIR7-2, MIR9-1HG, MIR9-3HG, MIR933, MIR99AHG, MIRLET7I, MIRLET7IHG, MITD1, MKLN1-AS, MKRN1, MLLT1, MMADHC, MNT, MOCS2, MOCS2-DT, MOK,
MON1A, MOSPD2, MPI, MPLKIP, MPND, MPV17, MPV17L2, MRI1, MRM2, MRM3, MRO, MRPL11, MRPL12, MRPL17, MRPL21, MRPL22, MRPL3, MRPL30, MRPL32, MRPL35, MRPL39, MRPL44, MRPL47, MRPL48, MRPS15,
MRPS18C, MRPS23, MRPS25, MRPS30, MRPS30-DT, MRPS31, MRPS31P5, MRPS33, MRTFB, MSH6, MSI1, MSI2, MSRB2, MSTO1, MTA2, MTCP1, MTDH, MTFR2, MTG2, MTHFD2L, MTHFR, MTLN, MTOR, MTTP, MVB12A,
MVD, MXD4, MXI1, MYCBP2-AS1, MYOM1, MYRIP, MYT1, MYT1L, MZT2A, N4BP1, N4BP2L2, NAA16, NAA20, NAA50, NAE1, NAPA, NAPEPLD, NAPG, NARF, NARF-AS2, NARS1, NARS2, NBEA, NBEAL1, NBEAL2,
NCAM1, NCAM1-AS2, NCAPG2, NCBP3, NCKAP1, NCOA2, NCOA6, NCOA7, NCOR2, NCSTN, NDC1, NDFIP2, NDFIP2-AS1, NDST3, NDUFA2, NDUFA3, NDUFA5, NDUFA9, NDUFAF1, NDUFAF5, NDUFAF7, NDUFB4, NDUFB5, NDUFB7, NDUFC2,
NDUFC2-KCTD14, NDUFS2, NDUFS3, NECTIN2, NEK11, NEK4, NEK7, NEK9, NELFA, NELFCD, NELL2, NET1, NEU1, NFATC2IP, NFE2L1, NFE2L1-DT, NFE2L3, NFKBIA, NFYC, NGDN, NHP2, NKRF, NLGN4X, NLK, NME9,
NMRAL1, NOA1, NOB1, NOD2, NOL10, NOL4, NOL6, NOP58, NOSIP, NPL, NPLOC4, NPY1R, NPY2R, NR1H2, NR1H3, NR2C1, NR2F1, NR3C1, NRCAM, NRDE2, NRSN2, NRXN1, NSD2, NSDHL, NSG2,
NSL1, NSMCE1, NSMCE1-DT, NSMCE2, NSUN7, NT5DC2, NTNG2, NTRK1, NUBP2, NUBPL, NUCB1, NUCKS1, NUDCD1, NUDT1, NUFIP1, NUFIP2, NUP107, NUP133, NUP160, NUP42, NUP85, NUP93, NUSAP1, NYAP1, OAT,
OAZ1, OCEL1, OIP5, OLA1, OMA1, OPA3, OSBP, OSCAR, OSGIN2, OST4, OTOR, OTUB2, OTUD4, OTUD6B, OTUD6B-AS1, OTULINL, OXLD1, OXNAD1, OXR1, P2RX6, P2RX7, P2RY6, P3H3, P4HB, PAAF1,
PABPC5-AS1, PAFAH2, PAK4, PALB2, PALLD, PANK1, PANK1-AS1, PANK2, PARD3, PARGP1, PARK7, PARN, PARP1, PARP10, PARP2, PARS2, PART1, PBRM1, PBX1-AS1, PBX3, PCARE, PCBP2, PCDH15, PCDHAC2, PCGEM1,
PCGF1, PCIF1, PCLAF, PCLO, PCMTD1, PCNX3, PCOLCE, PCOLCE-AS1, PDCD2L, PDCD6, PDCD6IP, PDCD6IPP2, PDCD7, PDCL3, PDE11A, PDE2A, PDE2A-AS1, PDE4C, PDE4D, PDE6B, PDE9A, PDHB, PDIA5, PDIA6, PDRG1,
PDSS2, PDXDC1, PDXK, PEAK1, PEAR1, PEBP4, PELI1, PEMT, PER1, PES1, PEX12, PEX6, PEX7, PFDN1, PFKFB2, PFKM, PGAM1, PGM2L1, PGP, PHAF1, PHF1, PHF12, PHF13, PHF19, PHF20,
PHF23, PHF5A, PHKG2, PHLDB1, PHLPP1, PHOSPHO1, PHOX2B, PHPT1, PHYHIPL, PIAS3, PIAS4, PIEZO1, PIGB, PIGBOS1, PIGG, PIGK, PIGL, PIGS, PIGV, PIGX, PIH1D1, PIK3AP1, PIK3R1, PIK3R2, PIKFYVE,
PIM2, PIN4, PINX1, PIP4K2B, PIP4P1, PIP4P2, PIP5K1A, PIPOX, PISD, PITHD1, PJVK, PKM, PKN3, PKP3, PLA2G4C, PLAC8, PLCD3, PLCH1, PLEC, PLEKHA6, PLEKHA8, PLGRKT, PLK3, PLPBP, PLPP3,
PLPP7, PLXND1, PM20D1, PMEL, PML, PMPCA, PMS2P3, PMVK, PNMA8C, PNO1, PNP, PNPLA6, PNPO, PNPT1, POC5, POGLUT2, POLD2, POLDIP3, POLG2, POLR1A, POLR2B, POLR2C, POLR2E, POLR2F, POM121,
POP1, POP4, POP5, POPDC2, POT1, PPFIBP1, PPIE, PPM1G, PPM1N, PPP1CA, PPP1R12B, PPP1R15A, PPP1R2, PPP1R37, PPP1R42, PPP2CA, PPP2R1A, PPP2R3B, PPP2R5E, PPP3CB, PPP3CB-AS1, PPP5D1P, PPP6R1, PPP6R2, PPP6R3,
PPRC1, PPT1, PRAF2, PRAME, PRAME-AS, PRANCR, PRCC, PRDM10, PRDM2, PRELID3A, PRKAB1, PRKAG2, PRKAR1B, PRKAR2B, PRKCE, PRKCH, PRKCI, PRKRA, PRKRIP1, PROSER3, PRPF19, PRPF31, PRPF40A, PRPF6, PRPSAP1,
PRPSAP2, PRR3, PRRC1, PRRC2C, PRRG2, PRUNE1, PSIP1, PSMA2, PSMA3, PSMA3-AS1, PSMA5, PSMB4, PSMC2, PSMC4, PSMD14, PSMD14-DT, PSMD6, PSMD8, PSMD9, PSMG3, PSMG3-AS1, PSPH, PTBP1, PTCD3, PTCH1,
PTDSS2, PTK2, PTK2B, PTPN11, PTPN12, PTPN23, PTPN23-DT, PTPN4, PTPRH, PTRH1, PUM1, PUM3, PURB, PUS1, PUS7L, PVALEF, PXN-AS1, PXYLP1, PYCR2, PYGO1, PYROXD2, QRSL1, QSOX1, QTRT2, R3HDM2,
RAB11A, RAB11B, RAB11B-AS1, RAB13, RAB14, RAB1A, RAB27A, RAB29, RAB2B, RAB30, RAB31, RAB37, RAB39A, RAB3C, RAB3D, RAB4B, RAB5B, RAB5IF, RAB7A, RABAC1, RABEPK, RABIF, RAC1, RACGAP1, RAD1,
RAD21, RAD23B, RAD51AP1, RAD51B, RAD52, RAD54L, RAD9A, RADIL, RAET1K, RAF1, RAG1, RALGAPA1, RALGAPA2, RALGAPB, RALGPS1, RALY, RAMAC, RANBP1, RANBP2, RANBP3, RANBP3-DT, RAP1GAP2-AS1, RAPGEF2, RAPGEF4, RAPGEF6,
RARS1, RASL10B, RASSF4, RBBP4, RBKS, RBM12, RBM17, RBM19, RBM22, RBM25, RBM26, RBM27, RBM27-POU4F3, RBM33, RBM34, RBM48, RBM5, RBM7, RBMS3-AS2, RBMX2, RBP3, RBPJ, RC3H2, RCC1L, RCL1,
RCOR1, RDH10, RDH14, RDH5, RDUR, REPIN1, RERE, REV3L, REXO2, REXO4, RFC1, RFC4, RFESD, RFPL2, RFWD3, RGS11, RHBDD3, RHEX, RHOA, RHOB, RHOF, RIDA, RIF1, RINT1, RIOK2,
RIPK1, RLF, RN7SKP11, RN7SKP253, RN7SKP276, RN7SL258P, RN7SL743P, RN7SL749P, RN7SL794P, RN7SL832P, RNA5SP146, RNA5SP60, RNASE11, RNASEH2B, RND1, RND3, RNF139, RNF139-DT, RNF144A, RNF150, RNF157, RNF181, RNF216, RNF32, RNF43,
RNU1-132P, RNU1-2, RNU11, RNU4-1, RNU4-2, RNU4-55P, RNU5B-1, RNU5E-4P, RNU6-1306P, RNU6-2, RNU6-9, RNU6-920P, RNU6-92P, RNU7-124P, RNU7-127P, RNVU1-26, RNVU1-2A, RNY1P11, RNY4P18, RO60, ROBO1, ROBO3, ROR1, RP1L1, RPA2,
RPA3, RPAP1, RPF2, RPGRIP1L, RPL11, RPL11P1, RPL18, RPL21P122, RPL21P42, RPL23AP94, RPL24, RPL27, RPL27A, RPL29, RPL31, RPL31P13, RPL35, RPL35A, RPL36, RPL36A, RPL36A-HNRNPH2, RPL5, RPL5P14, RPL6, RPL6P25,
RPL7, RPL7A, RPLP0, RPLP0P10, RPP14, RPPH1, RPRD1A, RPS11, RPS13, RPS15, RPS16, RPS19, RPS23, RPS26, RPS27, RPS27L, RPS6, RPS6KB1, RPS6KB2, RPS7, RRAGA, RRBP1, RRP12, RSAD1, RSPH14,
RSPH4A, RSRC1, RSRC2, RSRP1, RSU1, RTBDN, RTL5, RTN2, RTN4, RTN4IP1, RTN4RL1, RUFY3, RUMY1, RUNDC3A, RUNX1T1, RUSC2, RUVBL1, RWDD1, RXRA, S100A11, S100A2, S100PBP, SAC3D1, SACM1L, SAMD4A,
SAR1B, SART1, SASS6, SAV1, SAXO1, SBNO1, SCAI, SCAMP2, SCAMP3, SCAPER, SCARNA16, SCCPDH, SCD5, SCG3, SCG5, SCN9A, SCP2, SCRN1, SCYL2, SCYL3, SDAD1, SDHAF1, SDHB, SDK2, SDR39U1,
SEC14L1, SEC22B, SEC23IP, SEC61A1, SEC62, SEH1L, SEL1L, SELENOF, SEMA3A, SEMA3B, SEMA3D, SEMA3F, SEMA4A, SEMA4B, SEMA5B, SEMA6A, SEPTIN7, SEPTIN7-DT, SEPTIN7P11, SEPTIN7P13, SEPTIN7P9, SERAC1, SERGEF, SERINC5, SERPINB6,
SETD3, SETD5, SETDB1, SEZ6L, SEZ6L2, SF1, SF3A3, SF3B5, SFSWAP, SFT2D3, SGF29, SGTA, SH2D2A, SH2D4B, SH2D5, SH2D6, SH3BGRL2, SH3D19, SH3PXD2B, SH3TC1, SH3YL1, SHC1, SHPRH, SIK2, SIK3,
SIKE1, SIL1, SIRAL2, SIRT4, SIRT6, SIVA1, SKA1, SKP1, SKP2, SLAIN1, SLC12A1, SLC12A8, SLC16A6, SLC18A1, SLC19A2, SLC20A2, SLC22A11, SLC25A19, SLC25A22, SLC25A24, SLC25A25, SLC25A28, SLC25A34, SLC25A35, SLC25A36,
SLC25A37, SLC25A53, SLC26A2, SLC26A6, SLC29A1, SLC2A4RG, SLC30A6, SLC30A6-DT, SLC33A1, SLC35B1, SLC36A1, SLC37A3, SLC38A4-AS1, SLC39A11, SLC39A14, SLC39A3, SLC3A2, SLC4A1AP, SLC5A4-AS1, SLC5A6, SLC60A2, SLC60A2-DT, SLC66A3, SLC6A12, SLC7A7,
SLC8A3, SLC9A1, SLC9A7, SLCO3A1, SLIT3, SLITRK3, SLITRK6, SMAD1, SMAD5, SMAD6, SMARCAD1, SMARCAD1-DT, SMARCC1, SMARCD1, SMARCD2, SMARCD3, SMARCE1, SMC6, SMCO4, SMG5, SMG6, SMG7, SMG7-AS1, SMIM18, SMIM2-AS1,
SMIM7, SMPD3, SMPD4, SMPD4BP, SMU1, SMURF2, SNAI1, SNAI2, SNAI3-AS1, SNAPC1, SNAPC5, SND1, SNHG15, SNHG20, SNHG21, SNHG25, SNHG32, SNHG33, SNHG8, SNORA13, SNORA24, SNORA50C, SNORD104, SNORD118, SNORD13,
SNORD48, SNORD84, SNRNP27, SNRNP35, SNRPB, SNRPC, SNRPE, SNRPG, SNTA1, SNTG1, SNU13, SNX17, SNX18, SNX3, SOCS7, SOD1, SOD2, SORCS1, SOX6, SOX9, SOX9-AS1, SP1, SPAG8, SPART, SPAST,
SPATA13, SPATA17, SPATA18, SPATA2, SPATA7, SPC24, SPC25, SPCS2, SPEF1, SPEF2, SPEG, SPHK2, SPIN1, SPIN2B, SPINK4, SPINK5, SPINK9, SPOP, SPPL2A, SPRED2, SPRED3, SPRYD3, SPRYD4, SPSB3, SPTBN4,
SPTLC1, SPTLC1P1, SPTLC2, SPTSSA, SRCAP, SREK1IP1, SRGAP2, SRGAP3, SRP9, SRPK2, SRPRB, SRRM1, SRRT, SRSF1, SRSF11, SRSF2, SRSF3, SRSF4, SRSF7, SSBP3, SSR2, ST3GAL4, ST3GAL5, ST3GAL6, ST6GAL2,
ST6GALNAC5, ST7-OT4, STAP2, STAT2, STAT3, STC2, STEEP1, STK10, STK17A, STK24, STK25, STK33, STMN2, STOML1, STON2, STOX2, STPG1, STPG2, STUM, STX16-NPEPL1, STX18, STX18-AS1, STX6, SUB1, SUGCT,
SUGCT-AS1, SUGT1P1, SULF2, SULT2B1, SUMF2, SUN1, SUPT3H, SUPT5H, SUPT7L, SUSD4, SVEP1, SVIP, SVOPL, SYCE2, SYCP2, SYF2, SYNGR1, SYPL1, SYT14, SYT17, TACC3, TACO1, TADA1, TADA2A, TAF1,
TAF13, TAF1C, TAF3, TAF8, TAOK1, TAPBP, TARS2, TASOR2, TATDN3, TBC1D12, TBC1D19, TBC1D22A, TBCCD1, TBCD, TBCEL, TBK1, TBL1XR1, TBL3, TBX10, TBX3, TCEA1, TCEAL7, TCERG1L, TCF3, TCFL5,
TCOF1, TCTA, TCTN3, TDRG1, TDRKH, TDRKH-AS1, TEAD4, TEC, TEDC1, TENM3, TENT5B, TET1, TET2, TEX9, TFG, TFIP11, TFIP11-DT, TFPT, THAP1, THAP11, THAP12, THBS4-AS1, THEM4, THOP1, THRAP3,
THTPA, TIAL1, TIMM10B, TIMM22, TIMM23, TIMM29, TIMM44, TIMMDC1, TIPARP, TJP2, TJP3, TK1, TLCD3B, TLE1, TLE4, TLK2, TLN2, TLX3, TM7SF3, TM9SF4, TMA16, TMA7, TMBIM6, TMED7, TMED7-TICAM2,
TMED8, TMEM100, TMEM101, TMEM102, TMEM106C, TMEM109-DT, TMEM11, TMEM11-DT, TMEM115, TMEM120B, TMEM130, TMEM138, TMEM150A, TMEM160, TMEM167A, TMEM167B, TMEM170A, TMEM179B, TMEM18, TMEM184C, TMEM201, TMEM205, TMEM208, TMEM218, TMEM219,
TMEM237, TMEM245, TMEM248, TMEM25, TMEM250, TMEM259, TMEM30A-DT, TMEM35B, TMEM37, TMEM38A, TMEM39A, TMEM42, TMEM63A, TMEM79, TMEM9, TMEM91, TMEM94, TMEM97, TMEM9B, TMIE, TMPOP2, TMPPE, TMT1A, TNFAIP1, TNFRSF19,
TNKS2, TNKS2-DT, TNNT1, TNNT2, TNPO1, TNPO2, TNRC6A, TNRC6C, TOM1L2, TOMM40L, TOP2B, TOP3B, TOPORS, TOR1A, TOR1B, TOR2A, TOR3A, TOX2, TOX4, TP53RK, TPCN1, TPD52L2, TPGS1, TPM1, TPM3,
TPRA1, TPST1, TRAF3IP2-AS1, TRAF6, TRAFD1, TRAIP, TRAPPC12, TRAPPC14, TRAPPC3, TRCR1, TREX1, TRGV1, TRGV9, TRIB3, TRIL, TRIM2, TRIM24, TRIM3, TRIM33, TRIM35, TRIM41, TRIM45, TRIM68, TRIO, TRIP12,
TRIP4, TRIT1, TRMO, TRMT1, TRMT10A, TRMT10C, TRMT13, TRMT2A, TRMT44, TRPM7, TRPS1, TSC1, TSC22D1, TSEN54, TSLIG1, TSLIG3B, TSPAN10, TSPAN19, TSPAN5, TSSC4, TSTD1, TTC1, TTC13, TTC14, TTC14-DT,
TTC21B, TTC36-AS1, TTC39C, TTC5, TTC7A, TTC9, TTC9-DT, TTF2, TTI2, TTLL11, TTLL5, TUBA1A, TUBA3FP, TUBAP11, TUBB4B, TUBB8, TUBD1, TUSC1, TUT7, TXNL1, TYMS, TYSND1, TYW1, TYW5, TZMP1,
U2AF2, U2SURP, U2SURP-AS1, U4, UBA1, UBA2, UBAP1, UBASH3B, UBB, UBC, UBE2C, UBE2D2, UBE2D3, UBE2D4, UBE2I, UBE2L6, UBE2O, UBE2T, UBE2Z, UBE3B, UBOX5, UBQLN1, UBQLN1-AS1, UBQLN4, UBR2,
UBR3, UBR5, UBR7, UBXN6, UCHL5, UFC1, UGCG, UGGT1, UGP2, UIMC1, ULK2, UMAD1, UMPS, UNC50, UNC80, UNC93B1, UPF1, UPF3B, UPK2, UQCC5, UQCR10, UQCR11, UQCRC1, UQCRQ, USP21,
USP27X, USP27X-DT, USP30, USP36, USP39, USP48, USP49, UTP11, UTP18, UTP25, UTP3, UTP6, UTRN, VAC14, VAMP4, VAMP8, VARS2, VASP, VAV3, VCP, VCPKMT, VEZF1, VPS13C, VPS39, VPS50,
VPS9D1, VRK3, VSTM2A, VTA1, WASF2, WASHC4, WASHC5, WASHC5-AS1, WASL, WBP1, WBP11, WDFY3, WDFY3-AS2, WDPCP, WDR11, WDR11-DT, WDR13, WDR20, WDR35, WDR35-DT, WDR36, WDR37, WDR43, WDR45, WDR45B,
WDR48, WDR5, WDR54, WDR6, WDR7, WDR73, WDR77, WDTC1, WFIKKN2, WHAMM, WIPI2, WNT5B, WRAP73, WSPAR, WTAP, XBP1, XKR6, XPNPEP1, XPOT, XRCC4, XRCC5, XRN1, XRRA1, XXYLT1, XYLB,
YARS1, YBX1, YIF1B, YIPF2, YJU2, YKT6, YLPM1, YOD1, YPEL5, YTHDC1, YWHAG, YWHAH, YWHAH-AS1, YY1AP1, Y_RNA, Z93930.2, Z95114.4, Z99572.1, ZBED4, ZBED8L, ZBTB3, ZBTB35, ZBTB37, ZBTB38, ZBTB40,
ZC3H10, ZC3H12C, ZC3H14, ZC3HC1, ZCCHC2, ZCCHC4, ZCCHC7, ZCCHC9, ZDHHC1P1, ZDHHC21, ZEB2, ZEB2-AS1, ZFAND3, ZFAND3-DT, ZFAND6, ZFHX2, ZFP1, ZFP30, ZFP82, ZFPL1, ZFYVE1, ZFYVE26, ZFYVE27, ZKSCAN1, ZKSCAN2,
ZKSCAN3, ZKSCAN4, ZKSCAN8, ZMAT1, ZMAT4, ZMAT5, ZMIZ1-AS1, ZMPSTE24, ZMYM4, ZMYND8, ZNF106, ZNF112, ZNF12, ZNF132, ZNF165, ZNF169, ZNF174, ZNF18, ZNF2, ZNF211, ZNF213, ZNF213-AS1, ZNF217, ZNF22-AS1, ZNF221,
ZNF223, ZNF225, ZNF225-AS1, ZNF226, ZNF235, ZNF250, ZNF252P, ZNF252P-AS1, ZNF254, ZNF260, ZNF266, ZNF273, ZNF274, ZNF281, ZNF282, ZNF285, ZNF286A, ZNF286B, ZNF318, ZNF324B, ZNF337, ZNF33A, ZNF341-AS1, ZNF358, ZNF365,
ZNF391, ZNF395, ZNF407-AS1, ZNF408, ZNF416, ZNF417, ZNF426, ZNF426-DT, ZNF43, ZNF431, ZNF433-AS1, ZNF438, ZNF440, ZNF442, ZNF449, ZNF451, ZNF461, ZNF473, ZNF473-AS1, ZNF474-AS1, ZNF475, ZNF490, ZNF493, ZNF500, ZNF501,
ZNF503, ZNF503-AS2, ZNF506, ZNF510, ZNF514, ZNF518A, ZNF525, ZNF529, ZNF529-AS1, ZNF536, ZNF542P, ZNF552, ZNF554, ZNF563, ZNF56P, ZNF57, ZNF572, ZNF580, ZNF581, ZNF582, ZNF582-DT, ZNF586, ZNF587, ZNF587B, ZNF593,
ZNF599, ZNF609, ZNF614, ZNF620, ZNF625, ZNF626, ZNF628, ZNF629, ZNF646, ZNF668, ZNF669, ZNF670, ZNF670-ZNF695, ZNF674, ZNF674-AS1, ZNF677, ZNF680, ZNF682, ZNF695, ZNF704, ZNF706, ZNF708, ZNF714, ZNF721, ZNF726,
ZNF736, ZNF738, ZNF75D, ZNF772, ZNF781, ZNF787, ZNF800, ZNF808, ZNF81, ZNF826P, ZNF827, ZNF850, ZNF850-DT, ZNF862, ZNF865, ZNF875, ZNF878, ZNF879, ZNF880, ZNF892, ZNF91, ZNF92, ZNG1E, ZNHIT3, ZNHIT6,
ZNRD2, ZNRF2, ZSCAN16, ZSCAN22, ZSCAN25, ZSCAN32, ZSCAN9, ZSWIM3, ZSWIM8, ZW10, ZZZ3
